Gene set: MP_ABNORMAL_OSTEOBLAST_DIFFERENTIATION
Species: Mus musculus
Database: MSigDB 2026.2.Mm, Mammalian Phenotype Ontology
Description: atypical production of or inability to produce skeletogenic cells that secrete osteoid, are capable of producing mineralized (hydroxyapatite) matrix, are located adjacent to or within osteoid tissue, and arise from the transformation of a preosteoblast cell
Exact source: MP:0008395

Members (63):
- Akr1a1 (aldo-keto reductase family 1, member A1)
- Ano5 (anoctamin 5)
- Atf4 (activating transcription factor 4)
- Axin2 (axin 2)
- Cebpb (CCAAT/enhancer binding protein beta)
- Clec11a (C-type lectin domain family 11, member a)
- Cnn1 (calponin 1)
- Col1a1 (collagen, type I, alpha 1)
- Creb3l1 (cAMP responsive element binding protein 3-like 1)
- Csf1 (colony stimulating factor 1 (macrophage))
- Cxxc5 (CXXC finger 5)
- Dkk2 (dickkopf WNT signaling pathway inhibitor 2)
- Dlx5 (distal-less homeobox 5)
- Dmp1 (dentin matrix protein 1)
- Egfr (epidermal growth factor receptor)
- Evc2 (EvC ciliary complex subunit 2)
- Fblim1 (filamin binding LIM protein 1)
- Fgf18 (fibroblast growth factor 18)
- Fgfr2 (fibroblast growth factor receptor 2)
- Fgfr3 (fibroblast growth factor receptor 3)
- Fzd9 (frizzled class receptor 9)
- Gas5 (growth arrest specific 5)
- Gja1 (gap junction protein, alpha 1)
- Gnptab (N-acetylglucosamine-1-phosphate transferase, alpha and beta subunits)
- Gsk3b (glycogen synthase kinase 3 beta)
- Ifitm5 (interferon induced transmembrane protein 5)
- Ifngr1 (interferon gamma receptor 1)
- Igf2 (insulin-like growth factor 2)
- Il10 (interleukin 10)
- Il11 (interleukin 11)
- Il6 (interleukin 6)
- Irs1 (insulin receptor substrate 1)
- Kdm6b (KDM1 lysine (K)-specific demethylase 6B)
- Ly6a (lymphocyte antigen 6 family member A)
- Mir185 (microRNA 185)
- Mmp14 (matrix metallopeptidase 14 (membrane-inserted))
- Mtnr1a (melatonin receptor 1A)
- Naa10 (N(alpha)-acetyltransferase 10, NatA catalytic subunit)
- Nbr1 (NBR1, autophagy cargo receptor)
- Nr3c1 (nuclear receptor subfamily 3, group C, member 1)
- Ppard (peroxisome proliferator activator receptor delta)
- Pparg (peroxisome proliferator activated receptor gamma)
- Prkcd (protein kinase C, delta)
- Pthlh (parathyroid hormone-like peptide)
- Rassf2 (Ras association (RalGDS/AF-6) domain family member 2)
- Runx2 (runt related transcription factor 2)
- Satb2 (special AT-rich sequence binding protein 2)
- Sbno2 (strawberry notch 2)
- Sh3pxd2b (SH3 and PX domains 2B)
- Sp3 (trans-acting transcription factor 3)
- Stat1 (signal transducer and activator of transcription 1)
- Suco (SUN domain containing ossification factor)
- Tbx22 (T-box 22)
- Tmem119 (transmembrane protein 119)
- Tmem53 (transmembrane protein 53)
- Tmem64 (transmembrane protein 64)
- Tob1 (transducer of ErbB-2.1)
- Twist1 (twist basic helix-loop-helix transcription factor 1)
- Twist2 (twist basic helix-loop-helix transcription factor 2)
- Wwox (WW domain-containing oxidoreductase)
- Wwp1 (WW domain containing E3 ubiquitin protein ligase 1)
- Zbtb40 (zinc finger and BTB domain containing 40)
- Zfp467 (zinc finger protein 467)
